GO term: DNA synthesis involved in UV-damage excision repair
Species: Aspergillus nidulans FGSC A4
Database: Gene Ontology annotations
Description: Any DNA synthesis that is involved in UV-damage excision repair.
Identifier: GO:1904161
Synonyms: DNA synthesis involved in UV-damaged DNA endonuclease-dependent excision repair; DNA synthesis involved in UVDE-dependent excision repair; DNA synthesis involved in UVER
Parent terms: is a DNA synthesis involved in DNA repair; part of UV-damage excision repair
Aspect: biological process
Evidence codes: IBA biological aspect of ancestor; IEA electronic annotation

Genes annotated directly (2):
- ANIA_07308 (uncharacterized protein): involved in, IBA
- ANIA_07325 (DNA-directed DNA polymerase delta POL3): involved in, IEA
